Organism: Danio rerio
Source: FishEnrichr
Each entry lists genes linked to the term through PubMed papers that mention both.

anatomical conduit: hdac1, atp1b3a, ildr1b, slc26a2, adgrg6, vdrb, fgf4, mif
basal lamina: scarb2a, shha, col4a5, col4a6, npnta, lama1
lamina densa: scarb2a, shha, col4a5, col4a6, npnta, lama1
lens capsule: fn1a, ptk2ab, gfap, p4ha2, itga5
spleen: tlr8, tlr7, gsk3ba, rag1, tlr2, tlr3, tlr1
thymus: e2f1, 192346, ptenb, fam49a, ndrg1b, klf9, urb2, rb1
female organism: npr2, igf1, ptgs2a, fgf24, gper1, gsdf, cyp11a1.1, buc
polster: mmp15b, tbx16, snai1a, mmp15a, foxe3, klf17, bhlha15, snai1b
shield: ifitm1, ifitm5, chrd, dkk1b, hoxd4a, nkx2-5, pmaip1, dio3b
pancreas primordium: a2m2e, chrd, her5, bmp2b, fabp2, ptf1a
presumptive midbrain hindbrain boundary: znf703, fzd7b, cyp26b1, znf503, sfrp1a, nr2e1, nr2e3
presumptive rhombomere 2: mycn, fgf8a, fgf3, cyp26b1, cyp26c1
presumptive rhombomere 4: fgf8a, fgf3, cyp26b1, cyp26c1, pcdh19
presumptive rhombomere 3: mycn, fgf8a, fgf3, cyp26b1, cyp26c1, pcdh19
neurogenic placode: neurog1, sox3, fgf3, sox2, hnf1ba
presumptive forebrain midbrain boundary: fzd7b, cyp26b1, sfrp1a, nr2e1, nr2e3
post-vent region: lgr6, pou5f3, irx3a, egfl6, lgr4, fgf4
blood island: LOC101885606, tet2, smoc2, spi1b, irf8, nphp4
retinal inner nuclear layer: npas4l, mdka, her4.2, sox11a, sox11b, rock2a, inaa, opn5
lens placode: sox21a, gfap, foxe3, pitx3
notochord: lgr6, pou5f3, irx3a, egfl6, lgr4, oc90, fgf4
retinal photoreceptor layer: celsr3, her4.2, rock2a, opn5, noctb, nocta
granular layer corpus cerebelli: 192346, ntrk1, ntf3, ntrk3a, ntrk2b
molecular layer corpus cerebelli: 192346, gpia, gpib, ntrk1, ntf3, grid2, ntrk3a, ntrk2b
cerebellar crest: adcyap1a, hoxb1a, col4a5, grid2, ppp1r14aa, col4a6, vipr2
dorsal root: dre-mir-137-1, dre-mir-137-2, reck, 100885853, tnfa, traf2a, adgra2
gill filament: fgfrl1a, gcm2, fgfrl1b, slc26a6l1, slc26a4, slc26a3.1, cldnb
ventral root: dre-mir-137-1, dre-mir-137-2, 100885853, tnfa, adgra2, traf2a, reck
lateral migration pathway mesenchyme: enpp2, lpar3, sema3aa, cxcl12a, pdlim7
neuroectoderm: akt1, chrd, dkk1b, pou5f3, hoxb1b, mib1, epb41l5, znfl1
pars intermedia: kiss1, kiss2, fgf3, pomca, kiss1ra
medial floor plate: mdka, nkx1-2a, nkx1-2b, cdkl1, tbx16, ndr2, tbxta
retinal outer plexiform layer: irx7, mdka, smarca4a, guca1c, bhlhe22, asic4b, asic4a, asic2
stratum periventriculare: klf6a, cdh6, klf7a, pcdh19, pcdh17
retinal outer nuclear layer: mdka, rock2a, asic4b, asic4a, asic2, inaa, opn5
portion of connective tissue: sost, mef2ca, scinla, cyp26b1, tgfb3, scinlb, kank2
notochord posterior region: lgr6, pou5f3, irx3a, egfl6, lgr4, fgf4
Purkinje cell layer corpus cerebelli: 192346, ntrk1, ntf3, ntrk3a, ntrk2b
epicardium: tbx5a, hmmr, fgf4, sox9b, popdc2, nrg1
ventricular epicardium: tbx5a, hmmr, sox9b, popdc2, nrg1

Collection: Anatomy GeneRIF
